Organism: Mus musculus
Source: Alliance of Genome Resources curated wild-type expression
Aspect: anatomical structure
Further genes annotated only to more specific terms: 3080

Genes expressed here (7):
- Adgrv1 (adhesion G protein-coupled receptor V1): (TS15, RNA in situ) PMID:11606593
- Aspm (abnormal spindle microtubule assembly): (TS15, RNA in situ) PMID:16798874
- Dcx (doublecortin): (TS16, immunohistochemistry) PMID:18231966
- Fgf8 (fibroblast growth factor 8): (TS15, RNA in situ) PMID:10882526; (TS15, RNA in situ) PMID:7768185
- Nrg1 (neuregulin 1): (TS15, immunohistochemistry) PMID:12649319
- Ptpn23 (protein tyrosine phosphatase, non-receptor type 23): (TS15, knock-in reporter) PMID:19378249
- Zfp24 (zinc finger protein 24): (TS15, RNA in situ) PMID:18096443

Structure: telencephalon lateral wall
Identifier: EMAPA:16656
Parent terms: part of telencephalon
Child terms with annotated genes: telencephalon ventricular layer (3087)
